Organism: Homo sapiens
Source: Harmonizome dataset Guide to Pharmacology Protein Ligands of Receptors
Set type: ligand (protein)
Association: receptor-ligand (protein) associations by expert curation
Measurement: association by literature curation

Genes (4):
- ADCYAP1R1 (ADCYAP receptor type I)
- VIPR2 (vasoactive intestinal peptide receptor 2)
- SCTR (secretin receptor)
- VIPR1 (vasoactive intestinal peptide receptor 1)

Set: SCT
secretin. Secretin belongs to the glucagon family. This protein is an endocrine hormone and its major site of production is the endocrine S cells located in the proximal small intestinal mucosa. The release of active secretin is stimulated by either fatty acids or an acidic pH in the duodenum. This hormone stimulates the secretion of bicarbonate-rich pancreatic fluids and has also been shown to regulate the growth and development of the stomach, small intestine, and pancreas. Secretin deficiency has been implicated in autistic syndrome, suggesting that the hormone could have a neuroendocrine function in addition to its role in digestion. [provided by RefSeq, Jul 2008] (NCBI Entrez Gene Database, 6343)
Link: http://www.guidetopharmacology.org/GRAC/LigandDisplayForward?ligandId=6343
